Gene list: HSD17B10
Species: Homo sapiens
Database: Harmonizome dataset Pathway Commons Protein-Protein Interactions
Description: hydroxysteroid (17-beta) dehydrogenase 10. This gene encodes 3-hydroxyacyl-CoA dehydrogenase type II, a member of the short-chain dehydrogenase/reductase superfamily. The gene product is a mitochondrial protein that catalyzes the oxidation of a wide variety of fatty acids and steroids, and is a subunit of mitochondrial ribonuclease P, which is involved in tRNA maturation. The protein has been implicated in the development of Alzheimer disease, and mutations in the gene are the cause of 17beta-hydroxysteroid dehydrogenase type 10 (HSD10) deficiency. Several alternatively spliced transcript variants have been identified, but the full-length nature of only two transcript variants has been determined. [provided by RefSeq, Aug 2014] (NCBI Entrez Gene Database, 3028)
Link: http://www.ncbi.nlm.nih.gov/gene/3028
Set type: interacting protein
Association: protein-protein associations from low-throughput or high-throughput protein-protein interaction data
Measurement: association by data aggregation

Genes (1277):
AAK1, AAMP, AARS1, AARS2, AASS, ABCB7, ABCE1, ABHD10, ACACA, ACAD9, ACADM, ACADVL, ACAT1, ACO2, ACOT9, ACOX1, ACP1, ACSM3, ACTA2, ACTB, ACTBL2, ACTC1, ACTN1, ACTN4, ACTR2,
ACTR3, ADAMTSL4, ADAR, AFDN, AFG3L2, AGK, AGL, AGO1, AGO2, AHCY, AHNAK, AHSA1, AIFM1, AIMP2, AK2, AKR7A2, ALB, ALDH18A1, ALDH1B1, ALDH1L2, ALDH2, ALDH3A2, ALDH9A1, ALDOA, ALDOC,
ALYREF, AMPD1, ANAPC1, ANK2, ANKFY1, ANKHD1, ANKRD17, ANP32B, ANXA1, ANXA2, ANXA4, ANXA5, ANXA7, AP2A1, AP2M1, AP2S1, APOBEC3B, APOE, APP, APRT, ARCN1, ARF1, ARF5, ARG1, ARL2,
ARPC3, ASB1, ATAD3A, ATAD3B, ATG16L1, ATG3, ATG4B, ATG7, ATP1A2, ATP5F1A, ATP5F1B, ATP5F1C, ATP5ME, ATP5MG, ATP5PB, ATP5PD, ATP5PO, ATP6V1G2, ATXN2L, AZGP1, BAG4, BASP1, BCAS2, BCKDHA, BCL2L2-PABPN1,
BLVRB, BOLA2, BRIX1, BTF3, BUB3, BYSL, C18orf32, C1QBP, C8orf33, CACYBP, CAD, CALM1, CALML5, CALR, CAND1, CANX, CAPN1, CAPNS1, CAPRIN1, CAPZA1, CAPZB, CARM1, CAT, CBL, CBR3,
CBS, CBX3, CCAR1, CCT2, CCT3, CCT4, CCT5, CCT6A, CCT7, CCT8, CD2AP, CDC5L, CDK1, CDK4, CDSN, CFL1, CHCHD1, CHCHD3, CHD3, CHD4, CHMP2A, CHMP4B, CHTOP, CIRBP, CKAP4,
CKB, CLIC1, CLPX, CLTA, CLTC, CLTCL1, CLU, CMBL, CNBP, CNN3, CNOT1, CNTN1, COA6, COASY, COPA, COPS5, COQ8A, CORO1C, COX4I1, COXFA4, CPAP, CPS1, CPSF1, CPSF6, CPSF7,
CPT2, CRKL, CSE1L, CSNK1A1, CSNK2B, CSTA, CSTB, CTPS1, CTSA, CTSD, CTSH, CUL1, CUL3, CUL4B, CUL5, CUL9, CYCS, CYP2C8, CYP4Z2P, DAP3, DARS1, DAZAP1, DBN1, DBT, DCD,
DDB1, DDOST, DDX1, DDX17, DDX18, DDX21, DDX24, DDX27, DDX28, DDX39B, DDX3X, DDX41, DDX42, DDX5, DDX6, DECR1, DGAT2L7P, DHX15, DHX16, DHX30, DHX36, DHX57, DHX9, DIAPH1, DKC1,
DLAT, DLD, DLST, DNAAF4, DNAJA1, DNAJA2, DNAJA3, DNAJB1, DNAJC10, DNAJC7, DNM2, DNMT1, DOK1, DOK7, DPF2, DRG1, DSC2, DSG1, DSG4, DSP, DUT, DYNC1H1, DYNC1LI1, EBNA1BP2, ECH1,
ECI1, EDC4, EEF1A1, EEF1A2, EEF1B2, EEF1D, EEF1G, EEF2, EFTUD2, EIF2AK2, EIF2B4, EIF2S1, EIF2S2, EIF3A, EIF3C, EIF3D, EIF3E, EIF3I, EIF3K, EIF3L, EIF4A1, EIF4A3, EIF4E, EIF4G1, EIF4G2,
EIF4H, EIF5A, EIF5A2, EIF6, ELAVL1, EMD, ENO1, ENO2, EPDR1, EPN1, EPPK1, EPRS1, EPS15, EPS15L1, ERAL1, ERLIN1, ERLIN2, ERO1A, ERP29, ESD, ESYT1, ETF1, ETFA, EWSR1, EXOSC1,
EXOSC10, EXOSC2, EXOSC3, EXOSC4, EXOSC9, EZR, F7, FAF1, FAM91A1, FARS2, FARSB, FASN, FASTKD1, FASTKD2, FAU, FBL, FERMT3, FKBP10, FKBP4, FLAD1, FLCN, FLG, FLG2, FLNA, FLNB,
FLNC, FLOT1, FN1, FNIP1, FOXK1, FOXK2, FSCN1, FTO, FTSJ3, FUBP1, FUBP3, FUS, FYCO1, G3BP1, G3BP2, GABARAP, GABARAPL1, GABARAPL2, GADD45GIP1, GALK1, GANAB, GAPDH, GAR1, GARS1, GART,
GCN1, GFAP, GGH, GLA, GLB1, GLDC, GLO1, GLRX3, GLUD1, GM2A, GMPPA, GMPS, GNAI3, GNB1L, GNL3, GOLGA7, GP1BB, GPC4, GPC6, GPI, GRB2, GRPEL1, GRSF1, GRWD1, GSN,
GSTK1, GSTP1, GTF2B, GTF2I, GTF3C3, GTPBP10, GTPBP4, GUCY2F, GYG1, GYS1, H1-0, H1-10, H1-2, H1-4, H2AC12, H2AC13, H2AC14, H2AC19, H2AC20, H2AC25, H2AC4, H2AC6, H2AC7, H2AJ, H2AX,
H2AZ2, H2BC13, H2BC21, H3-4, H4C6, HACD3, HADHA, HADHB, HARS2, HAT1, HBA2, HBE1, HBG1, HBG2, HBZ, HDAC5, HDGF, HDHD5, HEATR1, HERC2, HEXA, HIBCH, HIP1, HIP1R, HK1,
HK2, HLA-B, HMGA1, HMGB2, HNF4A, HNRNPA0, HNRNPA1, HNRNPA2B1, HNRNPA3, HNRNPAB, HNRNPC, HNRNPCL1, HNRNPD, HNRNPDL, HNRNPF, HNRNPH1, HNRNPH2, HNRNPH3, HNRNPK, HNRNPL, HNRNPM, HNRNPR, HNRNPU, HNRNPUL1, HP1BP3,
HPRT1, HSD17B4, HSDL2, HSP90AA1, HSP90AA2P, HSP90AB1, HSP90AB2P, HSP90B1, HSPA1B, HSPA1L, HSPA4, HSPA4L, HSPA5, HSPA6, HSPA7, HSPA8, HSPA9, HSPB1, HSPD1, HSPE1, HSPH1, HTRA2, HTT, HUWE1, HYOU1,
IARS1, IGF2BP1, IGF2BP2, IGF2BP3, IGF2R, IGHG1, IGHG2, IGHM, IGKV1-5, ILF2, ILF3, IMMT, IMPDH2, INPPL1, IPO5, IPO7, IQSEC1, IRGQ, ISCA1, IST1, ITGA4, ITGA5, ITSN2, JUP, KARS1,
KBTBD6, KCNH2, KEAP1, KHSRP, KIDINS220, KIF2C, KLHL12, KPNA2, KPNB1, KRT1, KRT10, KRT13, KRT14, KRT16, KRT17, KRT19, KRT2, KRT24, KRT3, KRT31, KRT33B, KRT35, KRT4, KRT5, KRT6A,
KRT6B, KRT6C, KRT71, KRT75, KRT76, KRT77, KRT78, KRT8, KRT80, KRT82, KRT85, KRT9, KYAT3, LAMP1, LANCL1, LARP1, LARS1, LDHA, LDHB, LETM1, LETM2, LGALS1, LGALS3BP, LGALS7B, LGMN,
LIN7A, LLGL1, LMNA, LMNB1, LONP1, LRPPRC, LRRC15, LRRC47, LRRC59, LSM2, LSM3, LUC7L2, LYAR, LYPLA1, LYPLA2, MACF1, MACROD1, MACROH2A1, MALSU1, MAP1A, MAP1B, MAP1LC3B, MAP1S, MAP4, MAPK1,
MAPRE1, MARS1, MATR3, MBNL1, MCAT, MCCC2, MCM2, MCM3, MCM4, MCM5, MCM7, MCU, MDH2, MDM2, MDN1, ME2, MEMO1, METTL17, MIF, MMAB, MMP2, MMUT, MOV10, MPP2, MRM1,
MRM3, MRPL1, MRPL10, MRPL11, MRPL12, MRPL13, MRPL14, MRPL15, MRPL16, MRPL17, MRPL18, MRPL19, MRPL2, MRPL20, MRPL21, MRPL22, MRPL24, MRPL27, MRPL28, MRPL3, MRPL32, MRPL37, MRPL39, MRPL4, MRPL40,
MRPL41, MRPL43, MRPL44, MRPL46, MRPL47, MRPL48, MRPL49, MRPL50, MRPL51, MRPL54, MRPL55, MRPL58, MRPL9, MRPS10, MRPS11, MRPS14, MRPS15, MRPS16, MRPS17, MRPS18A, MRPS18B, MRPS2, MRPS21, MRPS22, MRPS23,
MRPS24, MRPS25, MRPS26, MRPS27, MRPS28, MRPS30, MRPS31, MRPS34, MRPS35, MRPS5, MRPS6, MRPS7, MRPS9, MRRF, MRTO4, MSH6, MSI2, MSN, MTG1, MTHFD1, MTIF2, MTPAP, MTPN, MTRES1, MTREX,
MYBBP1A, MYH9, MYL6, MYO18A, NAA15, NAA38, NACA, NAP1L1, NAP1L4, NAPA, NAXE, NBR1, NCBP1, NCOA7, NDUFA13, NDUFA2, NDUFA9, NDUFAF3, NDUFS1, NDUFS2, NDUFS3, NDUFS8, NDUFV1, NEDD4, NEK9,
NFKB1, NGRN, NIF3L1, NIP7, NIPSNAP1, NIPSNAP2, NKRF, NME1, NME4, NOA1, NOC3L, NOM1, NONO, NOP2, NOP56, NPM1, NQO1, NSMAF, NSUN2, NSUN4, NTPCR, NUCLEOLIN, NUDC, NUDT1, NUDT16L1,
NUDT21, NUP155, NUP188, NUP210, NUP214, NUP88, NUP93, NXF1, OAT, OXA1L, P3H1, P4HA2, P4HB, PABPC1, PABPC4, PABPN1, PACS1, PAFAH1B3, PAICS, PAIP2, PARP1, PARS2, PCBD1, PCBP1, PCBP2,
PCCB, PCM1, PCMT1, PCNA, PDCD10, PDCD6, PDCD6IP, PDHA1, PDHB, PDIA3, PDIA4, PDIA6, PDK3, PDXK, PEBP1, PEF1, PES1, PFDN2, PFKL, PFKP, PFN1, PFN2, PGAM2, PGAM5, PGK1,
PHB1, PHB2, PHF5A, PHGDH, PI4KA, PICALM, PIK3R2, PIN1, PIP, PKM, PKP1, PLEC, PLOD1, PLOD3, PLRG1, PLS3, PMPCA, PMPCB, PMVK, PNP, PNPT1, POF1B, POFUT1, POFUT2, POLDIP2,
POLR1A, POLR2A, POLR2E, POLRMT, PPA1, PPIA, PPID, PPIH, PPIL1, PPP1CA, PPP1CB, PPP1CC, PPP2CA, PPP2R1A, PPP2R2B, PPP3CB, PPT1, PRDX1, PRDX2, PRDX3, PRDX4, PRDX5, PRDX6, PRH2, PRKAA1,
PRKAG1, PRKCI, PRKCSH, PRKCZ, PRKDC, PRKRA, PRMT1, PRMT5, PRORP, PRPF19, PRPF3, PRPF38B, PRPF39, PRPF6, PRPF8, PRPH, PRRC2C, PSMA1, PSMA4, PSMA6, PSMA7, PSMB1, PSMB2, PSMB3, PSMB4,
PSMB5, PSMC3, PSMC4, PSMC5, PSMC6, PSMD11, PSMD12, PSMD13, PSMD2, PSMD3, PSMD9, PSME3, PSPC1, PTBP1, PTCD1, PTCD3, PTGES2, PTGES3, PTPN11, PTPN23, PUF60, PUM1, PURA, PUS1, PUSL1,
PWP1, PYCR1, PYCR2, PYGL, QARS, QKI, QPCT, RAB10, RAB11B, RAB11FIP5, RAB15, RAB1A, RAB33B, RAB35, RAB39A, RAB3GAP2, RAB7A, RAC1, RAC2, RACK1, RAE1, RAN, RANBP1, RANBP2, RANBP6,
RAP1B, RAP2B, RARS1, RARS2, RASSF5, RAVER1, RBBP4, RBBP6, RBFA, RBM14, RBM28, RBM3, RBM34, RBM39, RBM4, RBM4B, RBMX, RBMXL2, RCBTB1, RCC1, RCC1L, RCC2, RCN2, RDX, RFC1,
RFC2, RFC4, RFC5, RMDN1, RNMT, RO60, RPA1, RPF2, RPL10, RPL10A, RPL10L, RPL11, RPL12, RPL13, RPL13A, RPL14, RPL15, RPL17, RPL18, RPL18A, RPL19, RPL21, RPL22, RPL23, RPL23A,
RPL24, RPL26, RPL26L1, RPL27, RPL27A, RPL28, RPL3, RPL30, RPL31, RPL32, RPL34, RPL35, RPL35A, RPL36, RPL36A, RPL36AL, RPL37A, RPL38, RPL4, RPL5, RPL6, RPL7, RPL7A, RPL7L1, RPL8,
RPLP0, RPLP1, RPLP2, RPN1, RPN2, RPS10, RPS11, RPS13, RPS14, RPS15A, RPS16, RPS17, RPS18, RPS19, RPS2, RPS20, RPS21, RPS23, RPS24, RPS25, RPS26, RPS27, RPS28, RPS3, RPS3A,
RPS4X, RPS5, RPS6, RPS7, RPS8, RPS9, RPSA, RPTN, RPUSD3, RPUSD4, RRP1, RRS1, RSL1D1, RTCB, RTRAF, RUVBL2, S100A11, S100A16, S100A4, S100A7, S100A8, S100A9, SAFB, SAFB2, SAMHD1,
SAR1B, SARS1, SARS2, SART3, SCAP, SCRIB, SDCBP, SDHA, SDHB, SEC23A, SEC23B, SEC24A, SEC24B, SEC24C, SEC31A, SEPTIN7, SERBP1, SERPINB13, SERPINB2, SERPINB3, SERPINB4, SERPINH1, SF1, SF3B1, SF3B3,
SF3B4, SFN, SFPQ, SFXN1, SHMT1, SHMT2, SLC16A1, SLC25A1, SLC25A10, SLC25A11, SLC25A12, SLC25A13, SLC25A18, SLC25A3, SLC25A4, SLC25A5, SLC25A6, SLC2A1, SLIRP, SLK, SMARCA4, SMARCA5, SMARCB1, SMARCC1, SMARCC2,
SMC1A, SMCHD1, SND1, SNRNP200, SNRNP27, SNRNP70, SNRPA, SNRPB, SNRPC, SNRPD1, SNRPD2, SNRPD3, SNRPE, SNRPF, SNRPG, SNX3, SOD2, SOX2, SPTAN1, SPTBN1, SQSTM1, SRI, SRM, SRP14, SRP9,
SRRM2, SRRT, SRSF1, SRSF10, SRSF11, SRSF2, SRSF3, SRSF4, SRSF5, SRSF6, SRSF7, SRSF9, SSB, SSBP1, SSR4, SSRP1, STAT5B, STAU1, STBD1, STIP1, STK3, STK4, STMN1, STOM, STOML2,
STON2, STRAP, STRBP, SUCLA2, SUMF2, SUPT16H, SUPV3L1, SYK, SYNCRIP, TAF1, TAF15, TAGLN2, TARDBP, TARS1, TARS2, TBC1D15, TBC1D2B, TCERG1, TCP1, TEFM, TENM3, TEX10, TF, TFAM, TFB1M,
TFG, TGDS, TGM1, TGM3, THNSL1, THOC6, TIA1, TIAL1, TIMM21, TIMM50, TKT, TMC1, TMED10, TMEM160, TMLHE, TMPO, TNPO1, TNRC6B, TOMM34, TOP1, TOP2A, TOR1A, TOR1B, TPI1, TPR,
TRA2A, TRAP1, TRIM21, TRIM28, TRIM45, TRMT10C, TRUB2, TSLIG3A, TSR1, TSR2, TTBK2, TTC9C, TTLL12, TTN, TUBA1C, TUBA4A, TUBB, TUBB1, TUBB2A, TUBB4B, TUBB6, TUFM, TUT4, TWNK, TXN,
TXNDC12, TXNDC5, TYMS, U2AF1, U2AF2, U2SURP, UBA5, UBA52, UBAP2L, UBC, UBE2D1, UBE2M, UBE2NL, UBL5, UBR4, UCK2, UNC80, UPF1, UQCRC1, UQCRC2, UQCRFS1, UTP18, VAMP8, VAPA, VARS1,
VARS2, VASP, VAT1, VCAM1, VCL, VCP, VDAC1, VDAC2, VDAC3, VIM, VPS35, VSIG8, VTA1, VTN, WBP2, WDFY3, WDR11, WDR36, WDR45B, WDR48, WDR5, WDR62, WDR77, WWOX, XPNPEP3,
XPO1, XPO5, XRCC5, XRCC6, XRN2, YAE1, YARS1, YARS2, YBX1, YBX3, YES1, YME1L1, YTHDC2, YTHDF2, YWHAB, YWHAE, YWHAG, YWHAQ, YWHAZ, ZC3H4, ZC3HAV1L, ZNF207, ZNF326, ZNF346, ZNF510,
ZNF638, ZYX
